Organism: Bos taurus
Source: Gene Ontology annotations
Aspect: biological process
Evidence codes: IBA biological aspect of ancestor; IEA electronic annotation; ISS sequence or structural similarity

Genes annotated directly (4):
- MTRF1L (mitochondrial translation release factor 1 like): involved in, IBA; IEA; ISS
- MTRF1 (mitochondrial translation release factor 1): involved in, ISS; IBA; IEA
- MRPL58 (mitochondrial ribosomal protein L58): involved in, ISS; IBA
- MRRF (mitochondrial ribosome recycling factor): involved in, IBA; IEA

GO term: mitochondrial translational termination
The process resulting in the release of a polypeptide chain from the ribosome in a mitochondrion, usually in response to a termination codon (note that mitochondria use variants of the universal genetic code that differ between different taxa).
Identifier: GO:0070126
Synonyms: mitochondrial translation termination
Parent terms: is a translational termination; part of mitochondrial translation
